Organism: Homo sapiens
Source: Enrichr library DepMap CRISPR GeneDependency CellLines 2023
Set type: genes whose CRISPR knockout reduces the fitness of a cancer cell line
Resource: https://depmap.org/

Genes (430):
AARS2, ABCD3, ABHD15, ACAP2, AGBL3, AIFM1, AKIRIN1, AKNAD1, ALDH9A1, ALG8, ANKMY2, AQP7, ARF3, ARHGAP11A, ARHGAP27, ARMH1, ARPP19, ASCC3, ASF1A, ATAD5, ATXN10, B3GNT6, B4GALT3, BARD1, BBS10,
BCL10, BCS1L, BECN1, BET1, BIN2, BOLA3, BPIFC, BTBD7, C12orf42, C18ORF21, C3orf38, C3orf62, CA5A, CAMLG, CAND1, CARS2, CBX1, CCDC43, CD2BP2, CDS2, CEACAM7, CEP97, CERS5, CFAP276, CFAP97D1,
CHCHD3, CIAO2A, CILP, CIMAP3, CKAP2, CLCA4, CLCC1, CLXN, CMC1, CMIP, CNOT7, CNPY2, COA3, COA5, COCH, COP1, COQ2, COX10, COX14, COX19, COX6C, COXFA4L2, CPAMD8, CRYGD, CSF1,
CTDNEP1, CTTN, CUL2, CYFIP1, CYSLTR2, DARS2, DDN, DDX50, DENND10, DENND1C, DERL2, DET1, DHCR7, DIPK1A, DNAJA1, DNAJB13, DPM1, DPYD, DUXA, DYNC1LI1, EEF1A1, EEF1AKMT3, EIF1AY, ELAVL1, ELL2,
ELOVL4, ENDOG, EPOP, ERCC6L, EXOC8, EXTL2, FAAH, FAM229A, FANCM, FAR2, FBXO25, FCGR1A, FERMT3, FGFR1, FLVCR2, FNDC7, FOLH1, GATAD2A, GBP5, GDF1, GFM1, GJA3, GOSR1, GOT2, GPSM3,
GRAP, GRSF1, GSTM3, GSTM4, GTF2A1L, GULP1, H2AC25, H2AC8, HAPSTR1, HCFC1R1, HDHD5, HEMK2, HIKESHI, HOOK1, HSD17B10, HSD17B12, ICE2, IFNA5, IL23A, IMMT, INTS14, INTS4, IQCB1, ITGAV, ITGB5,
KAT2A, KCNA10, KCNA2, KDELR2, KGD4, KHSRP, KLF16, KLF17, KLHL11, KLHL7, KPNA4, KRT12, KRT8, KRTAP19-6, KRTCAP2, LAMTOR4, LARP4, LARS2, LCE1B, LCE1F, LCE2C, LCE3A, LENG8, LIAS, LIN7C,
LLPH, LMNA, LPGAT1, LRRC37B, LTF, LUC7L2, MAJIN, MATR3, MCMDC2, MCPH1, MEAF6, MED7, MEX3A, MIOS, MLLT6, MRGPRX3, MRM2, MRPL11, MRPL16, MRPL18, MRPL19, MRPL23, MRPL24, MRPL3, MRPL42,
MRPL50, MRPL54, MRPL58, MRPL9, MRPS15, MRPS17, MRPS18B, MRPS25, MRPS27, MRPS31, MRPS33, MRPS35, MRPS9, MS4A13, MSL1, MTERF3, MTFMT, MTIF2, MTO1, MTRF1L, MXRA7, NAA30, NAA35, NANP, NARS2,
NASP, NCKAP1, NCOA4, NCOA6, NDUFA1, NDUFA10, NDUFA13, NDUFA8, NDUFAF5, NDUFAF7, NDUFB1, NDUFB4, NDUFB5, NDUFS4, NEMP2, NFATC2IP, NFE2L3, NFKBIE, NHLRC3, NIBAN1, NIT2, NME2, NOA1, NPEPPS, NPM1,
NRDC, NSMCE1, NSUN4, NUBPL, NUP35, ORC3, P2RY6, PAAF1, PAK1, PAQR8, PARL, PARS2, PCNP, PDCD5, PDCL, PDCL2, PDCL3, PDSS1, PDZK1, PEX11B, PFDN4, PGBDF, PGM2L1, PIGU, PIGW,
PIK3R3, PIK3R4, PKN2, PLA2G12A, PNKP, POLQ, POLR1D, POLR1G, PPA2, PPME1, PPP3CB, PRKAG1, PRKRIP1, PROCA1, PRORP, PRRT2, PSME3, PSMG1, PTCD1, PTK2, PTMS, PTP4A2, PTPN4, RAB6A, RAD9B,
RALGAPA2, RBIS, RBM15, RBSN, RC3H1, RCOR1, RCOR2, REEP1, REV3L, RFC1, RGL4, RHOA, RNF123, RPL13A, RPL15, RPL21, RPL23A, RPL35A, RPL36A, RPL6, RPL7L1, RPRD1B, RPS10, RPS2, RPSA,
RRAGA, RRAGC, RRN3, RSPH9, RUNX2, SAMD4A, SCG5, SDHAF2, SEC22A, SEC62, SELENOK, SEPHS2, SHC3, SHLD1, SLC16A4, SLC25A24, SLC25A25, SLC25A40, SLC44A3, SLIRP, SMG1, SMS, SNAP29, SNRPD3, SNX1,
SNX32, SNX6, SOCS5, SOS1, SPAG5, SPCS1, SPINK14, SPRR1B, SSBP1, SSBP3, STAM2, STXBP3, SUGP2, SULT1E1, TADA2A, TAF6L, TBC1D10B, TDRD10, TEFM, TENT5C, TFB1M, TIMM50, TIMMDC1, TMEFF1, TMEM165,
TMEM167B, TMEM178A, TMEM242, TMEM41B, TOR1AIP2, TOR2A, TPRKB, TRA2A, TRMT10C, TRMT6, TRPC6, TRUB2, TSC22D2, TSLIG3B, TUFM, TWF1, TXNDC12, TXNDC9, UBE2H, UBE2S, UBE2V1, UFC1, UQCRB, UQCRQ, USE1,
USP1, UTP14A, VCL, VEZT, VPS16, VPS50, VTI1B, WARS2, WDR26, WDR36, WDR47, WDR48, WDR70, XRCC4, YPEL1, YTHDF2, YWHAZ, ZBTB41, ZFC3H1, ZFP36L1, ZFP36L2, ZNF143, ZNF222, ZNF57, ZNF593,
ZNF658, ZNF714, ZNF730, ZNF782, ZNF823

Gene set: HCE-4
